Organism: Homo sapiens
Source: Harmonizome dataset Pathway Commons Protein-Protein Interactions
Set type: interacting protein
Association: protein-protein associations from low-throughput or high-throughput protein-protein interaction data
Measurement: association by data aggregation

Genes (13):
- AIF1 (allograft inflammatory factor 1)
- DCP1A (decapping mRNA 1A)
- DCP1B (decapping mRNA 1B)
- DDX6 (DEAD-box helicase 6)
- E2F8 (E2F transcription factor 8)
- EDC3 (enhancer of mRNA decapping 3)
- EDC4 (enhancer of mRNA decapping 4)
- HSFY2 (heat shock transcription factor Y-linked 2)
- NDUFS1 (NADH:ubiquinone oxidoreductase core subunit S1)
- PPM1A (protein phosphatase, Mg2+/Mn2+ dependent 1A)
- RABEP1 (rabaptin, RAB GTPase binding effector protein 1)
- RUVBL1 (RuvB like AAA ATPase 1)
- SMURF1 (SMAD specific E3 ubiquitin protein ligase 1)

Set: E2F7
E2F transcription factor 7. E2F transcription factors, such as E2F7, play an essential role in the regulation of cell cycle progression (Di Stefano et al., 2003 [PubMed 14633988]).[supplied by OMIM, May 2008] (NCBI Entrez Gene Database, 144455)
Link: http://www.ncbi.nlm.nih.gov/gene/144455
